GO term: cytokine-mediated signaling pathway
Species: Gallus gallus
Database: Gene Ontology annotations
Description: The series of molecular signals initiated by the binding of a cytokine to a receptor on the surface of a cell, and ending with the regulation of a downstream cellular process, e.g. transcription.
Identifier: GO:0019221
Synonyms: cytokine and chemokine mediated signaling pathway; cytokine mediated signalling pathway
Parent terms: is a cell surface receptor signaling pathway; part of cellular response to cytokine stimulus
Child terms with annotated genes: tumor necrosis factor-mediated signaling pathway (27); leptin-mediated signaling pathway (7); adiponectin-activated signaling pathway (4); interleukin-18-mediated signaling pathway (4); macrophage migration inhibitory factor signaling pathway (1); interleukin-12-mediated signaling pathway (9); interleukin-15-mediated signaling pathway (8); interleukin-4-mediated signaling pathway (4); interleukin-13-mediated signaling pathway (2); interleukin-5-mediated signaling pathway (5); Kit signaling pathway (2); interleukin-2-mediated signaling pathway (5); interleukin-7-mediated signaling pathway (2); interleukin-8-mediated signaling pathway (2); interleukin-9-mediated signaling pathway (5); macrophage colony-stimulating factor signaling pathway (1); interleukin-11-mediated signaling pathway (6); interleukin-23-mediated signaling pathway (4); interleukin-3-mediated signaling pathway (3); granulocyte-macrophage colony-stimulating factor signaling pathway (3); granulocyte colony-stimulating factor signaling pathway (4); prolactin signaling pathway (2); erythropoietin-mediated signaling pathway (2); oncostatin-M-mediated signaling pathway (6); interleukin-33-mediated signaling pathway (5); interleukin-17A-mediated signaling pathway (4); interleukin-34-mediated signaling pathway (1); chemokine-mediated signaling pathway (37); interleukin-6-mediated signaling pathway (11); interleukin-27-mediated signaling pathway (3); ciliary neurotrophic factor-mediated signaling pathway (8); interleukin-1-mediated signaling pathway (13); interleukin-17-mediated signaling pathway (12); interleukin-10-mediated signaling pathway (5); interleukin-19-mediated signaling pathway (5); interleukin-22-mediated signaling pathway (2); interferon-mediated signaling pathway (23)
Aspect: biological process
Evidence codes: IBA biological aspect of ancestor; IEA electronic annotation; ISS sequence or structural similarity

Genes annotated directly (2):
- CNTFR (ciliary neurotrophic factor receptor): involved in, IEA; ISS (part of CNTFR-CLCF1 complex)
- JAK2 (Janus kinase 2): involved in, IBA; IEA; ISS

Genes annotated directly: involved in, IBA (41):
F3, LOC418667, IL1B, IFNLR1, SOCS2, IL23R, IL10RB, IL21R, LIFR, LEPR, CSF2RA, TNFRSF19, TYK2, IFNGR1, IL1RAP, EDA2R, SOCS4, IL20RB, IL2RG, A0A8V0ZVG0, IL11RA, IFNGR2, LOC422177, FLT3, IL13RA1,
IL10RA, SOCS3, LOC101749460, IL22RA2, CSF3R, IL5RA, CISH, PRLR, SOCS1L, IL20RA, STAT5A, STAT4, GHR, IFNAR2, IL22RA1, IL18

Genes annotated directly: involved in, IBA; IEA (7):
STAT6, JAK3, OSMR, IRF5, IL6ST, IL31RA, JAK1

Genes annotated directly: involved in, IEA (27):
IL17RD, IL12B, IL1R2, SLC1A1, FZD4, IRAK4, NFKBIZ, IL6R, KIT, CRLF2, TRAF5, STAT3, FER, PIK3R1, IL1R1, EREG, TNFSF11, EDA, CSF1R, CLCF1, LOC107051846, IL1RL2, CD44, EDAR, IL7R,
EDN2, IL12B2

Further genes annotated to more specific terms (130):
CXCR4 IRAK2 CHUK INFG LOC121106526 IFNKL1 STK39 NSMAF SIN3A DAB2IP PTK2B GPR75 CCR2 IL18RAP LOC768614 EGR1 CEBPA MPL YAP1 A0A8V0YNK0 TNFRSF18 HAX1 IL12A PRL PLCB1
CCL30B IL17REL IL5 SIRT1 STAT2 CCR7 UGCG TRADD RBM15 COMMD7 A0A8V0YIF6 CXCR5 ILK USP25 IL17RC STAT1 THPO TRAF3IP2 A0A8V1AJP1 A0A8V0XVY8 CCR8L ADIPOQ TNFRSF11A CWF19L1 A0A8V0ZI85
CSF2RB IRF1 BBS4 GNAI1 A0A8V0Y5L9 SH2B3 IFNW1 CCR5 RPS6KA5 CTR9 APPL2 CCR4 TRAF1 CCR9 HCLS1 LOC107055197 IL2RB IKBKE NFKB1 TOLLIP CRCBL TNFRSF1B PRKAA2 RAF1 TRAF3
IL9R SRSF1 IFNAR1 CCL29 MKKS LEP CCL31 CX3CR1 LOC100858177 A0A8V1A8S3 OASL A0A8V0YXK2 JAGN1 CCLI8 ENTREP1 A0A8V0YIQ0 CX3CL1 A0A8V0Y5K4 ADIPOR1 TNIP2 WBP1L CD74 SRC IL17RA E1BVU0
FAS CCR8 CNTF IL2RA CSF3 TNFRSF4 MAPK3 NOTCH1 CCLL33 CXCRL IL10 MYD88 ACKR4 IFNA3 CD4 ACTN4 LOC776018 WNK1 TRAF6 A0A8V0ZER3 TRAF2 XCR1 TNFRSF13C IL33R IL18R1
IL6 IL4R ACKR3 IL15 CCR6
